GO term: positive regulation of exocytosis
Species: Drosophila melanogaster
Database: Gene Ontology annotations
Description: Any process that activates or increases the frequency, rate or extent of exocytosis.
Identifier: GO:0045921
Synonyms: up regulation of exocytosis; up-regulation of exocytosis; upregulation of exocytosis
Parent terms: is a regulation of exocytosis; is a positive regulation of secretion by cell
Regulates: positively regulates exocytosis
Child terms with annotated genes: positive regulation of regulated secretory pathway (4)
Aspect: biological process
Evidence codes: IBA biological aspect of ancestor; IMP mutant phenotype

Genes annotated directly (3):
- corn (cornetto): involved in, IMP PMID:21368190
- jar (jaguar): involved in, IMP PMID:21368190
- Rab27 (Rab27): involved in, IBA

Further genes annotated to more specific terms (4):
BicD, Cadps, hob, Rph
